Phenotype: female terminalia sensillum
Species: Drosophila melanogaster
Database: FlyBase phenotype annotations (phenotypic class, or the anatomical structure affected)
Description: Any sensillum (FBbt:00007152) that is part of some female terminalia (FBbt:00004830).
Identifier: FBbt:00004465
Parent terms: is a adult abdominal sensillum; is a female-specific anatomical entity; part of female terminalia
Child terms with annotated genes: hypogynial bristle (8)

Genes whose perturbation gives this phenotype (1):
- Doa (Darkener of apricot): Doa<Dem> PMID:9885562; Doa<unspecified> PMID:9885562

Further genes annotated to more specific terms (8):
- Abd-B (Abdominal B)
- dpp (decapentaplegic)
- en (engrailed)
- hh (hedgehog)
- Pka-C1 (Protein kinase, cAMP-dependent, catalytic subunit 1)
- sim (single-minded)
- sx (sexcombless)
- wg (wingless)
